GO term: Cul4B-RING E3 ubiquitin ligase complex
Species: Canis lupus familiaris
Database: Gene Ontology annotations
Description: A ubiquitin ligase complex in which a cullin from the Cul4B subfamily and a RING domain protein form the catalytic core; substrate specificity is conferred by unknown subunits.
Identifier: GO:0031465
Synonyms: cullin-RING ligase 4B
Parent terms: is a Cul4-RING E3 ubiquitin ligase complex
Aspect: cellular component
Evidence codes: IBA biological aspect of ancestor; IEA electronic annotation

Genes annotated directly (3):
- LOC119868778 (cullin-4B-like): part of, IBA
- LOC119868768 (cullin-4B-like): part of, IBA
- A0A8I3PKY7: part of, IBA

Genes annotated directly: part of, IEA (6):
DDB2, DDB1, CUL4A, DTL, CUL4B, WDTC1
